Organism: Drosophila melanogaster
Source: FlyBase phenotype annotations (phenotypic class, or the anatomical structure affected)

Genes whose perturbation gives this phenotype (2):
- ben (bendless): ben<1> PMID:18716220
- Pten (Phosphatase and tensin homolog): Pten<dj189> (somatic clone) PMID:39965028

Phenotype: gap junction
